# negative regulation of cell cycle process

Organism: Saccharomyces cerevisiae S288C
Source: Gene Ontology annotations
Aspect: biological process
Evidence codes: IEA electronic annotation

Any process that decreases the rate, frequency or extent of a cellular process that is involved in the progression of biochemical and morphological phases and events that occur in a cell during successive cell replication or nuclear replication events.

Genes annotated directly (2):
- PSY2 (Psy2p): involved in, IEA
- BUB2 (Bub2p): involved in, IEA

Further genes annotated to more specific terms (139):
ELG1, ESC2, CDH1, KEL1, FIN1, BEM2, FMP45, CDC20, RFC3, SMC2, HST1, KCC4, KIN4, FPR3, MAD2, TOF1, GAC1, SUB1, SET3, GIN4, RFC2, SWE1, EXO1, SLD3, BUD2,
BRE1, SGS1, RAD17, ULP2, PCH2, MND2, ARP1, SKP1, DPB11, ALK2, TEL1, YPR015C, YCS4, ALK1, PDS1, CSM3, MMS4, FAR11, HUG1, HOS2, RIE1, GCN2, RED1, MRC1, MCM21,
SNF3, MUS81, RAD24, CDC55, DSL1, CDC34, IBD2, SUM1, AIP1, CDC53, DOT1, HRT1, BMH1, DNA2, SIF2, KAR9, RME1, RAD61, YPI1, BIR1, TOS2, SNT1, CDC7, AMN1, MDS3,
TPD3, SPC105, BUB1, DBF4, CDC28, SET2, DSF2, DIA2, SGO1, MCK1, MEC3, RFC4, IPL1, NET1, BUD14, MEC1, TSA1, ZIP1, SPC72, YCG1, MAD3, GLC7, RAD9, RFC5, BFA1,
RAD6, AMA1, MRE11, LTE1, DMA1, MPS1, CPR1, MEK1, SKG6, SLD2, LCD1, CHL1, BUB3, POL2, DUN1, RAD53, KEL2, RPD3, PIN4, BIM1, DDC1, HSL1, RIF1, PPH3, HOG1,
CEP3, DMA2, CHL4, TEM1, CCR4, PSY4, CTF19, RTS1, HOP1, CTF3, HOS4, CHK1, BMH2, MAD1

Identifier: GO:0010948
Parent terms: is a regulation of cell cycle process; is a negative regulation of cell cycle
Regulates: negatively regulates cell cycle process
Child terms with annotated genes: negative regulation of mitotic spindle pole body separation (2); negative regulation of meiotic joint molecule formation (1); negative regulation of cytokinesis (5); negative regulation of meiotic nuclear division (24); negative regulation of mitotic nuclear division (22); negative regulation of sister chromatid cohesion (2); negative regulation of chromosome segregation (23); negative regulation of ascospore formation (2); negative regulation of mitotic spindle assembly checkpoint signaling (3); negative regulation of cell cycle phase transition (112); negative regulation of nuclear cell cycle DNA replication (1); negative regulation of meiotic DNA double-strand break formation (4); negative regulation of mitotic DNA damage checkpoint (4)
